GO term: lactose:proton symporter activity
Species: Pseudomonas aeruginosa PAO1
Database: Gene Ontology annotations
Description: Enables the transfer of a solute or solutes from one side of a membrane to the other according to the reaction: lactose(out) + H+(out) = lactose(in) + H+(in).
Identifier: GO:0015528
Synonyms: lactose:hydrogen symporter activity
Parent terms: is a carbohydrate:proton symporter activity; is a lactose transmembrane transporter activity
Aspect: molecular function
Evidence codes: IBA biological aspect of ancestor

Genes annotated directly (2):
- PA1682 (MFS metabolite transporter): enables, IBA
- PA2068 (major facilitator superfamily transporter): enables, IBA
